Gene set: stambp
Species: Homo sapiens
Database: Harmonizome dataset GeneRIF Biological Term Annotations
Description: STAM binding protein. Cytokine-mediated signal transduction in the JAK-STAT cascade requires the involvement of adaptor molecules. One such signal-transducing adaptor molecule contains an SH3 domain that is required for induction of MYC and cell growth. The protein encoded by this gene binds to the SH3 domain of the signal-transducing adaptor molecule, and plays a critical role in cytokine-mediated signaling for MYC induction and cell cycle progression. Multiple alternatively spliced transcript variants encoding the same protein isoform have been found for this gene. [provided by RefSeq, Jul 2008] (NCBI Entrez Gene Database, 10617)
Set type: biological term
Association: gene-biological term associations from literature-supported statements describing functions of genes
Measurement: association by literature curation

Genes (2):
CHMP3 STAMBP
